Disease: ACTH Syndrome, Ectopic
Species: Homo sapiens
Database: Rat Genome Database disease ontology annotations
Description: Symptom complex due to ACTH production by non-pituitary neoplasms.
Identifier: DOID:9001173
Synonyms: Ectopic ACTH Syndromes
Parent terms: is a Paraneoplastic Endocrine Syndromes
Evidence codes: EXP inferred from experiment

Genes annotated directly (1):
- POMC (proopiomelanocortin): EXP from CTD PMID:1459535
